Organism: Candida tropicalis MYA-3404
Source: Gene Ontology annotations
Aspect: biological process
Evidence codes: IEA electronic annotation

Genes annotated directly (1):
- FAS2: acts upstream of or within, IEA

GO term: long-chain fatty acid biosynthetic process
The chemical reactions and pathways resulting in the formation of a long-chain fatty acid. A long-chain fatty acid has an aliphatic tail containing 13 to 22 carbons.
Identifier: GO:0042759
Synonyms: long-chain fatty acid anabolism; long-chain fatty acid biosynthesis; long-chain fatty acid formation; long-chain fatty acid synthesis
Parent terms: is a long-chain fatty acid metabolic process; is a fatty acid biosynthetic process
